# flavonoid binding

Organism: Homo sapiens
Source: Gene Ontology annotations
Aspect: molecular function
Evidence codes: IDA direct assay

Binding to a flavonoid, a compound containing two or more aromatic rings, each bearing at least one aromatic hydroxyl and connected with a carbon bridge.

Genes annotated directly (2):
- IP6K2 (inositol hexakisphosphate kinase 2): enables, IDA PMID:30624931
- IPMK (inositol polyphosphate multikinase): enables, IDA PMID:30624931

Identifier: GO:0097243
Parent terms: is a binding
